# PC(dm18:0/dm18:1(9Z))

Organism: Homo sapiens
Source: Harmonizome dataset HMDB Metabolites of Enzymes
Set type: metabolite
Association: protein-metabolite associations by manual literature curation
Measurement: association by literature curation

Genes (44):
- ATP10A (ATPase phospholipid transporting 10A (putative))
- ATP10B (ATPase phospholipid transporting 10B (putative))
- ATP10D (ATPase phospholipid transporting 10D (putative))
- ATP11A (ATPase phospholipid transporting 11A)
- ATP11B (ATPase phospholipid transporting 11B (putative))
- ATP11C (ATPase phospholipid transporting 11C (ATP11C blood group))
- ATP8A1 (ATPase phospholipid transporting 8A1)
- ATP8A2 (ATPase phospholipid transporting 8A2)
- ATP8B1 (ATPase phospholipid transporting 8B1)
- ATP8B2 (ATPase phospholipid transporting 8B2)
- ATP8B3 (ATPase phospholipid transporting 8B3)
- ATP8B4 (ATPase phospholipid transporting 8B4 (putative))
- ATP9A (ATPase phospholipid transporting 9A)
- CEPT1 (choline/ethanolamine phosphotransferase 1)
- CHPT1 (choline phosphotransferase 1)
- LCAT (lecithin-cholesterol acyltransferase)
- LPCAT1 (lysophosphatidylcholine acyltransferase 1)
- LPCAT2 (lysophosphatidylcholine acyltransferase 2)
- LPCAT3 (lysophosphatidylcholine acyltransferase 3)
- LRAT (lecithin retinol acyltransferase)
- PCTP (phosphatidylcholine transfer protein)
- PLA2G10 (phospholipase A2 group X)
- PLA2G12A (phospholipase A2 group XIIA)
- PLA2G1B (phospholipase A2 group IB)
- PLA2G2A (phospholipase A2 group IIA)
- PLA2G2C (phospholipase A2 group IIC)
- PLA2G2D (phospholipase A2 group IID)
- PLA2G2E (phospholipase A2 group IIE)
- PLA2G2F (phospholipase A2 group IIF)
- PLA2G3 (phospholipase A2 group III)
- PLA2G4A (phospholipase A2 group IVA)
- PLA2G5 (phospholipase A2 group V)
- PLD1 (phospholipase D1)
- PLD2 (phospholipase D2)
- PLD3 (phospholipase D family member 3)
- PLD4 (phospholipase D family member 4)
- PLSCR1 (phospholipid scramblase 1)
- PLSCR2 (phospholipid scramblase 2)
- PLSCR3 (phospholipid scramblase 3)
- PLSCR4 (phospholipid scramblase 4)
- PLSCR5 (phospholipid scramblase family member 5)
- PLTP (phospholipid transfer protein)
- SGMS1 (sphingomyelin synthase 1)
- SGMS2 (sphingomyelin synthase 2)

Link: http://www.hmdb.ca/metabolites/HMDB11268
